# PMC6069689-12859 2018 2183 MOESM2 ESM.xlsx-PERA cleaned-AKT1 AKT1

Organism: Homo sapiens
Source: Enrichr library Rummagene kinases
Set type: gene sets mined from supplementary tables of open-access papers
Resource: https://rummagene.com/

Genes (97):
- EIF4G1 (eukaryotic translation initiation factor 4 gamma 1)
- BRAF (B-Raf proto-oncogene, serine/threonine kinase)
- XBP1 (X-box binding protein 1)
- YAP1 (Yes1 associated transcriptional regulator)
- KIT (KIT proto-oncogene, receptor tyrosine kinase)
- RPS6KA1 (ribosomal protein S6 kinase A1)
- KDR (kinase insert domain receptor)
- FOXO3 (forkhead box O3)
- NOTCH1 (notch receptor 1)
- ACVRL1 (activin A receptor like type 1)
- SMAD3 (SMAD family member 3)
- GSK3A (glycogen synthase kinase 3 alpha)
- PRKCD (protein kinase C delta)
- AKT1S1 (AKT1 substrate 1)
- NRG1 (neuregulin 1)
- YWHAZ (tyrosine 3-monooxygenase/tryptophan 5-monooxygenase activation protein zeta)
- BCL2L1 (BCL2 like 1)
- RAF1 (Raf-1 proto-oncogene, serine/threonine kinase)
- PRKCA (protein kinase C alpha)
- STAT3 (signal transducer and activator of transcription 3)
- PCNA (proliferating cell nuclear antigen)
- PRKAA1 (protein kinase AMP-activated catalytic subunit alpha 1)
- STK11 (serine/threonine kinase 11)
- BCL2 (BCL2 apoptosis regulator)
- SMAD4 (SMAD family member 4)
- YWHAB (tyrosine 3-monooxygenase/tryptophan 5-monooxygenase activation protein beta)
- MAPK8 (mitogen-activated protein kinase 8)
- SRC (SRC proto-oncogene, non-receptor tyrosine kinase)
- RPTOR (regulatory associated protein of MTOR complex 1)
- BAX (BCL2 associated X, apoptosis regulator)
- RAD50 (RAD50 double strand break repair protein)
- TUBA1B (tubulin alpha 1b)
- MTOR (mechanistic target of rapamycin kinase)
- FN1 (fibronectin 1)
- MYH11 (myosin heavy chain 11)
- ARID1A (AT-rich interaction domain 1A)
- BIRC2 (baculoviral IAP repeat containing 2)
- MAPK1 (mitogen-activated protein kinase 1)
- BAD (BCL2 associated agonist of cell death)
- SMAD1 (SMAD family member 1)
- ATM (ATM serine/threonine kinase)
- BCL2L11 (BCL2 like 11)
- CDH1 (cadherin 1)
- GAB4 (GRB2 associated binding protein family member 4)
- CDH2 (cadherin 2)
- ESR1 (estrogen receptor 1)
- MAPK9 (mitogen-activated protein kinase 9)
- CCNB1 (cyclin B1)
- CAV1 (caveolin 1)
- AR (androgen receptor)
- ETS1 (ETS proto-oncogene 1, transcription factor)
- CHEK1 (checkpoint kinase 1)
- TP53BP1 (tumor protein p53 binding protein 1)
- SHC1 (SHC adaptor protein 1)
- AKT1 (AKT serine/threonine kinase 1)
- MET (MET proto-oncogene, receptor tyrosine kinase)
- CHEK2 (checkpoint kinase 2)
- EGFR (epidermal growth factor receptor)
- RPS6 (ribosomal protein S6)
- COL6A1 (collagen type VI alpha 1 chain)
- FOXM1 (forkhead box M1)
- BID (BH3 interacting domain death agonist)
- IRS1 (insulin receptor substrate 1)
- GAB2 (GRB2 associated binding protein 2)
- CDKN1A (cyclin dependent kinase inhibitor 1A)
- GATA3 (GATA binding protein 3)
- RICTOR (RPTOR independent companion of MTOR complex 2)
- YWHAE (tyrosine 3-monooxygenase/tryptophan 5-monooxygenase activation protein epsilon)
- SRSF1 (serine and arginine rich splicing factor 1)
- TP53 (tumor protein p53)
- DVL3 (dishevelled segment polarity protein 3)
- JUN (Jun proto-oncogene, AP-1 transcription factor subunit)
- CCNE1 (cyclin E1)
- NRAS (NRAS proto-oncogene, GTPase)
- STAT5A (signal transducer and activator of transcription 5A)
- CTNNB1 (catenin beta 1)
- MAP2K1 (mitogen-activated protein kinase kinase 1)
- BRCA2 (BRCA2 DNA repair associated)
- RPS6KB1 (ribosomal protein S6 kinase B1)
- CCND1 (cyclin D1)
- CDK1 (cyclin dependent kinase 1)
- CDKN1B (cyclin dependent kinase inhibitor 1B)
- WWTR1 (WW domain containing transcription regulator 1)
- LCK (LCK proto-oncogene, Src family tyrosine kinase)
- MAPK14 (mitogen-activated protein kinase 14)
- TSC2 (TSC complex subunit 2)
- ERBB3 (erb-b2 receptor tyrosine kinase 3)
- CCNE2 (cyclin E2)
- PIK3CA (phosphatidylinositol-4,5-bisphosphate 3-kinase catalytic subunit alpha)
- TSC1 (TSC complex subunit 1)
- ERBB2 (erb-b2 receptor tyrosine kinase 2)
- MRE11 (MRE11 double strand break repair nuclease)
- SYK (spleen associated tyrosine kinase)
- PIK3R1 (phosphoinositide-3-kinase regulatory subunit 1)
- PXN (paxillin)
- PRRT2 (proline rich transmembrane protein 2)
- EIF4EBP1 (eukaryotic translation initiation factor 4E binding protein 1)

Study: PMC6069689
